Organism: Homo sapiens
Source: Enrichr library GTEx Aging Signatures 2021
Set type: genes differentially expressed between older and younger samples
Resource: https://gtexportal.org/

Up-regulated or higher (250):
ADIPOQ, C13orf42, INSYN2A, SLN, GLULP4, SPTSSB, CASP14, TTLL2, TACR1, MESP2, TAS2R1, HAO2, MYL10, DSC1, RPS3AP40, FMO6P, CCL18, SERPINB5, NEUROD6, ZNF385D, GLP2R, BMS1P22, LUARIS, SSX5, HS3ST2,
ZSCAN5B, SYT15, FCGR3B, C1orf141, MS4A15, PSG8, FLG2, BSND, TREML3P, LINC02461, KRT1, HAPLN1, ANKRD33B, PENK-AS1, PPDPFL, KMO, ANKRD33, LINC02009, SCN10A, CCKAR, LOC653653, IGFBP1, SCGB2A2, RPL12P37, MMP8,
LOC101928416, SLC30A2, LCE2B, CHL1-AS1, OPALIN, TNFRSF17, LOC100419654, SATL1, INHBA-AS1, AOC4P, PPEF2, LINC00619, OR5K2, GPR45, SUGT1P2, RNU6-322P, METTL21C, LOC102724265, KC6, GABBR2, GSTM1, LYPD8, LSP1P2, UROC1, LINC02539,
GLYATL2, ZNF603P, ZNF385B, PRR35, PKD1L2, LINC01748, MYL1, BNIP3P16, RPL10AP7, CLRN3, RPE65, IL19, LINC00839, PHF24, LINC02552, MGAM2, GYPA, LCN15, LOC101929532, LHX6, PTPRD-AS1, ST6GALNAC1, MTND2P41, APBA2, SDR16C5,
GABRA2, EXOC1L, CALML5, FOLH1, CRIPTO, BTNL3, CLEC4G, OLIG2, MTATP6P26, KCNS1, SATB2-AS1, KCNJ13, SLC7A11, BARX2, EMX1, LOC101927745, LINC02616, SPRR2G, CRP, THSD4-AS1, MYBPC2, RPA4, DBX2, ELANE, SNORD17,
ETNPPL, LGI2, COMP, LINC00507, CLEC2L, ZNF723, LCE1B, WNT8A, LY86-AS1, LOC105374811, FABP4, NCKAP5-AS2, NT5DC4, C10orf90, LINC00443, BMP10, ADAMTS16-DT, LINC00552, ACBD7, SEMA6A-AS2, WNT7A, GRM5P1, TM4SF1-AS1, RPLP0P3, TYRP1,
SHISA8, LINC01291, SPINK2, SOFU1, GLIS1, SMIM43, AGT, CCDC27, LORICRIN, TERT, COL24A1, LINC01902, UMODL1-AS1, SMN2, IL12A-AS1, LINC00968, LOC101928304, CLSPN, LOC403312, C1QL3, KRT2, LBP, LINC02930, ZNF969P, FAM216B,
CHP2, LINC00298, TUFMP1, RN7SL471P, SCN1A, PIP, RFX6, CHAT, UTS2R, CLDN25, RPL17P24, FGL1, IQSEC3P2, VWC2, GPR15, SCGB3A2, ETV3L, SLC22A16, AOX2P, GJB4, FADS6, GOLGA2P9, MC4R, SLC13A2, BIRC7,
LOC442497, CYP4F11, SLC1A6, SLC14A1, LINC02734, MYBPC1, LCE1C, KLK5, SLC7A11-AS1, VNN1, SLC10A6, RPL7AP15, GABRA1, HTN3, WNT9B, FAM240A, FAM163B, RIT2, PGLYRP4, CYP2W1, EXD1, MYT1L-AS1, CDH8, SEMG2, HTR6,
TARM1, LINC02159, SRARP, RAD23BP1, VSNL1, CDH9, SLC5A4, PCAT5, LOC645482, TAS2R8, LINC02538, PLA2G5, SERPINA12, NKX1-2, LOC729654, VHRT, DSG1, HCRTR2, ABCB11, CNTNAP5, CCNYL2, GNG13, LINC00958, RASGRF1, TMEM215

Down-regulated or lower (250):
IL31RA, GKN1, UBD, DPEP3, GATA4, LOC100421094, DCAF12L1, GPC3, IDO2, LHX5, CALHM4, CLPS, LOC107986115, VN1R2, ATP4A, NANOGP8, HLA-DQB2, HNRNPA3P12, FOLR1, LOC100294713, LINC01602, LINC00880, KRT18P37, LINC01639, TFF1,
OPTC, CCDC182, CPXM1, TMPRSS11E, BNIP3P10, RBMX2P1, DTHD1, CRYM, SNORA47, LY6G6F, COL6A4P1, PPP1R17, GPR142, KNOP1P2, SYCP1, LINC01555, PRLH, CPA1, RPL7P18, RPL7AP29, VIL1, XCL1, GH1, TBX19, LINC02360,
LCN1P1, RPL13AP18, TERLR1, CFAP100-DT, CD69, APOA1, PLCE1-AS2, ASTL, LRRC15, KRT6C, LOC100421594, RPL21P8, FCER1A, PNLIPRP1, RPS15AP8, LHFPL3, HSPB3, PRL, CRISP2, RPL7AP27, EPGN, TRH, LOC117779438, RAX, SBF1P2,
GPHA2, SAILR, FEZF1, CTAGE11P, LOC101927822, C9, GAPDHP46, CCL26, CEACAM7, SCNN1G, COL18A1-AS2, EFCAB14-AS1, LOC100421100, LINC02269, PKIA-AS1, IL6R-AS1, CCL22, ITIH2, SYP-AS1, WDR38, LOC100130268, DCAF13P1, COL28A1, RPS3AP8, NOS2P3,
ADH5P3, CD2, APCDD1L, SYCN, RNU4ATAC, CXCR3, RPL10P7, GDF5, LINC00028, SMCP, CPA2, HOXB8, IL11, LOC100129774, LOC102723475, RHCG, UPK2, POMC, CPN2, NDC80, KLF14, POU1F1, HTR3C, KRT39, LOC100421465,
CPB1, GPR82, LOC100421238, PNLIPRP2, LINC00996, NTS, RPL7P19, UTS2, SLC34A1, REG3G, AMMECR1LP1, GP2, CORIN, LGR6, SMIM2, RPL13AP3, SNORA5B, AVP, VN1R99P, TUBB8P9, LINC02249, LAIR2, KLK12, SMLR1, KRT32,
LOC654780, RNU4-1, NUTM1, IL7R, PRND, BCRP8, RN7SL520P, CCDC197, LINC00402, DTD1-AS1, FOSB, FGF19, INSL5, C18orf15, LINC01732, LINC02259, MTND1P23, SPINK1, CFAP107, LINC00906, OR51E1, H2AL1Q, CELA3B, ACSM2A, REG1B,
C22orf42, RGPD2, ISM2, SLC15A1, ERICH3-AS1, EHD4-AS1, AVPR1B, TFF2, PRSS2, LOC283194, KRT18P11, PGC, KRT8P49, DNM3-IT1, PRSS1, CCL11, DHX33-DT, BMPR1B-DT, MNX1, PGA3, GPA33, GLP1R, GPRACR, KLK2, ZBTB20-AS5,
REG3A, AIPL1, DNASE1L3, SPATA42, CBLIF, REG1A, LOC101926908, PHB1P4, GRM5-AS1, OR7E100P, GNAS-AS1, LCN1, THAP12P3, CELA3A, XIRP1, B4GALT4-AS1, PNLIP, KLK3, HOXB5, APOA4, VDAC1P13, CCND3P1, TCF21, LINC00867, ECEL1,
UCA1, RPS10P2, RN7SKP209, OXT, MANCR, ADAD1, IDO1, ENPP7P9, ADGRG7, RHOXF1, COX6CP13, LOC101928517, JAKMIP2-AS1, SBF1P1, SCT, VSIG10L2, TSHB, CCL3L3, EEF1A1P3, SMR3B, RPS20P28, OR7E155P, CGA, TMEM246-AS1, LOC100420057

Gene list: GTEx Pituitary 20-29 vs 40-49
